Factor: kis (kismet)
Species: Drosophila melanogaster
Database: ChIP-Atlas target genes
Method: ChIP-seq peaks within 1 kb of the transcription start site, averaged over public experiments; at most 1,000 genes are listed

Genes ranked by mean peak score (428):
ORY, Hsp70Ba, CG43711, CG17698, CG2224, CDase, Pp1-Y1, Hsp70Bb, Ubi-p63E, CG32816, peg, TM4SF, CG1142, Maf1, spir, Ste:CG33247, Ste:CG33243, Ste:CG33239, Ste:CG33238, Ste:CG33237, ena, His2B:CG33904, His2B:CG33898, His2B:CG33896, His2B:CG33894,
His2B:CG33892, His2B:CG33890, His2B:CG33868, His2A:CG33865, His2A:CG33862, His2A:CG33850, His2A:CG33847, His2A:CG33844, His2A:CG33841, His2A:CG33838, His2A:CG33835, His2A:CG33832, His2A:CG33808, Mcm5, Art1, Psc, Dif, His2B:CG33910, His2B:CG33908, His2B:CG33906, His2B:CG33902, His2B:CG33900, His2B:CG33888, His2B:CG33886, His2B:CG33884,
His2B:CG33882, His2B:CG33880, His2B:CG33878, His2B:CG33876, His2B:CG33874, His2B:CG33872, His2B:CG33870, tai, kay, Sema1a, Gale, CG43245, IP3K2, Ste12DOR, ptc, Glyp, lola, IP3K1, emc, His4:CG33909, His4:CG33905, His4:CG33903, His4:CG33901, His4:CG33889, His4:CG33887,
His4:CG33885, His4:CG33883, His4:CG31611, His3:CG33866, His3:CG33863, His3:CG33860, His3:CG33857, His3:CG33854, His3:CG33851, His3:CG33848, His3:CG33845, His3:CG33842, His3:CG33839, His3:CG33836, His3:CG33833, His3:CG33815, His3:CG33812, His3:CG33809, His3:CG33806, His3:CG33803, His3:CG31613, GstE12, Hsp70Ab, Hsp70Aa, CG13917,
CG9932, CG7900, raw, Su(z)2, ps, Ntan1, Mrp4, cnc, mab-21, shot, unc-5, shn, robo2, mtd, Gli, Ets21C, CG3793, ush, CG30089, sesB, kek1, CG11961, His3:CG33830, His3:CG33827, His3:CG33824,
His3:CG33821, His3:CG33818, pnt, Snoo, capt, Tango14, Pde8, Ste:CG33245, Ste:CG33244, for, Pino, srp, CG7231, CG1764, ATP8A, Thor, CG6126, CG31287, tara, alpha-Est10, Ste:CG33236, CG4267, noc, CG18545, yin,
CG2930, Ste:CG33242, Ste:CG33241, CG9003, CG34228, RhoL, Ste:CG33246, rho, Hr3, CG46321, bun, pum, CG31279, Fntb, CG8468, 18w, CG3164, CG1146, ap, RhoGAP18B, Reg-5, CG6006, Cyp4e2, Ste:CG33240, MP1,
aop, HmgZ, CG31038, tacc, pdm3, CG4766, Wdr62, ttk, Rgk1, Zasp52, ZnT63C, Toll-7, CG42524, GstE3, Gadd45, FER, Muc26B, Exn, cpo, Sf3a1, Irc, zfh1, CAP, Ten-m, CG42329,
Traf4, by, CG3036, Tsp, Oatp74D, CG6333, hth, Men, Sox14, Reg-2, CG6424, CG46315, Elp6, Dic1, Baldspot, ftz-f1, aralar1, Fatp3, E(spl)m3-HLH, Cyp309a1, Hph, CG8547, bnl, CG31493, Tet,
CG8306, rpr, Eip78C, CG12290, NK7.1, LpR2, Moe, ced-6, Ppcs, rgn, kuz, CG46398, B4, Xrp1, Hers, CG7408, CG12730, InR, SK, CG17646, Atpalpha, SCaMC, subdued, scb, Tret1-1,
ImpL2, His4:CG33875, His4:CG33873, His4:CG33871, His4:CG33869, His1:CG33861, His1:CG33858, His1:CG33855, CG46460, Dscam1, gish, rno, mri, Spn77Ba, Ctns, lig, CG17977, fru, CG12896, CG8155, CG31522, CG14968, Arf6, wnd, betaTub60D,
CG4822, CG7029, ast, S, Fmo-2, spz, grn, cu, Obp18a, tou, CHES-1-like, sut1, slv, CG10512, udd, PolrMT, Cul4, CG14339, Vps33B, Fur1, CG7530, Tango5, pes, upd2, CG6231,
CG34305, CG14642, Syp, His2B:CG17949, His2A:CG33829, His2A:CG33826, His2A:CG33823, His2A:CG33820, His2A:CG33817, His2A:CG33814, His2A:CG31618, cbt, Hacd1, Mettl3, KrT95D, His1:CG33813, His1:CG31617, Eip75B, kraken, Hr39, CG4291, Hnf4, jim, Mondo, fz2,
MESR6, HmgD, Paics, MFS14, SNF4Agamma, Kdm2, Nadk1a, Mec2, Atet, dve, KP78b, KP78a, CG6163, p, brat, CG8036, shep, mip40, Tab2, Nt5b, CG5853, E(spl)mbeta-HLH, CG1090, Act5C, Mtk,
Cyp6a9, Cyp6a20, CG4733, His4:CG33881, His4:CG33879, His4:CG33877, Galphao, Crtc, CG4629, CG12895, mam, Lrr47, GLS, Fatp1, crc, Eip74EF, CG5953, yuri, opa, nAChRbeta3, kek4, fng, Spp, Ppn, CG13631,
Ugt302C1, His4:CG33899, His4:CG33897, His4:CG33895, His4:CG33893, His4:CG33891, His1:CG33864, His1:CG33849, His1:CG33846, His1:CG33843, His1:CG33840, His1:CG33837, His1:CG33801, CG9331, CG14322, cwo, dl, CG1092, CG31523, CG9743, Akt, Adgf-A2, Adgf-A, bru2, bbg,
Vsx2, tna, Df31, CG31729, scaf, dsx, Uba1, CG10962, pkaap, crp, blow, Kah, RanBPM, Oat, Gdh, CG7991, CG31145, CG2162, Mob2, psq, bchs, Sik3, SPoCk, CG42855, CG40191,
px, CG31689, LanA
